bicarbonate transmembrane transporter activity (GO:0015106)
Mus musculus, miEAA, GO Annotations indirect mature

microRNAs (16):
mmu-let-7b-5p mmu-miR-541-5p mmu-miR-5110 mmu-miR-7b-5p mmu-miR-343 mmu-miR-190a-5p mmu-miR-15a-5p mmu-miR-540-5p mmu-miR-24-3p mmu-miR-324-3p mmu-miR-5124a mmu-miR-26a-5p mmu-miR-764-3p mmu-miR-186-5p mmu-miR-694 mmu-miR-3473c
